Organism: Mus musculus
Source: CellMarker 2.0
Tissue: Blood vessel
Condition: normal

Marker genes (8):
- Dcn (decorin): experiment (PMID 33028096)
- Ecrg4 (ECRG4 augurin precursor): experiment (PMID 33028096)
- Prg4 (proteoglycan 4 (megakaryocyte stimulating factor, articular superficial zone protein)): experiment (PMID 33028096)
- Timp1 (tissue inhibitor of metalloproteinase 1): experiment (PMID 33028096)
- Fn1 (fibronectin 1): experiment (PMID 33028096)
- Lcn2 (lipocalin 2): experiment (PMID 33028096)
- Bgn (biglycan): experiment (PMID 33028096)
- Spp1 (secreted phosphoprotein 1): experiment (PMID 33028096)

Cell type: Fibroblast, Blood vessel
Cell Ontology: CL:0000057
Papers: Cholesterol-Induced Phenotypic Modulation of Smooth Muscle Cells to Macrophage/Fibroblast-like Cells Is Driven by an Unfolded Protein Response. Arteriosclerosis, thrombosis, and vascular biology 2020 (PMID 33028096)
